Organism: Homo sapiens
Source: Human Phenotype Ontology gene annotations

Genes with this phenotype in their diseases (1):
- TP53 (tumor protein p53): Li-Fraumeni syndrome (OMIM:151623)

Further genes annotated to more specific terms (32):
AAGAB, AR, ATM, BARD1, BMPR1A, BRCA1, BRCA2, BRIP1, CDKN2A, CHEK2, COL14A1, EPHB2, FOXE1, GREM1, KLF6, MAD1L1, MDM2, MRE11, MXI1, NAB2, NBN, NTHL1, PALB2, PTEN, RAD50,
RAD51, RAD51C, RAD51D, RNASEL, RNF43, STAT6, ZFHX3

Phenotype: Prostate neoplasm
Identifier: HP:0100787
Parent terms: is a Abnormal prostate morphology; is a Male reproductive system neoplasm
Child terms with annotated genes: Prostate cancer (33)
